intracellular transport
Xenopus tropicalis, Gene Ontology annotations

The directed movement of substances within a cell.

Identifier: GO:0046907
Parent terms: is a transport; is a cellular localization; is a establishment of localization in cell
Child terms with annotated genes: mitochondrial transport (47); intracellular protein transport (305); endoplasmic reticulum to Golgi vesicle-mediated transport (83); vacuolar transport (77); nuclear migration (13); synaptic vesicle budding from endosome (1); endosomal transport (143); cytosolic transport (55); cytoskeleton-dependent intracellular transport (79); intracellular lipid transport (17); synaptic vesicle recycling via endosome (1); peroxisomal transport (18); cytosol to endoplasmic reticulum transport (1); nuclear transport (107); Golgi to secretory granule transport (2); COPII-coated vesicle cargo loading (9); receptor-mediated endocytosis involved in cholesterol transport (1)
Aspect: biological process
Further genes annotated only to more specific terms: 667
Evidence codes: IBA biological aspect of ancestor

Genes annotated directly: involved in, IBA (5):
- bbs7 (Bardet-Biedl syndrome 7)
- LOC100485551 (protein spire homolog 1)
- mtrr (5-methyltetrahydrofolate-homocysteine methyltransferase reductase)
- spire1 (spire-type actin nucleation factor 1)
- spire2 (spire-type actin nucleation factor 2)
